intellectual developmental disorder, autosomal recessive 57
Homo sapiens, GenCC gene-disease validity submissions

Identifier: MONDO:0014962

Genes (1):
- MBOAT7 (membrane bound acylglycerophosphatidylinositol O-acyltransferase MBOAT7): moderate (autosomal recessive, Ambry Genetics); strong (autosomal recessive, Labcorp Genetics (formerly Invitae)) PMID:27616480 PMID:30701556; strong (autosomal recessive, Laboratory for Molecular Medicine); strong (autosomal recessive, PanelApp Australia) PMID:30701556 PMID:31282596; 1 more
